Relations of Homo sapiens SPATA31A5 in curated interaction databases, through Pathway Commons

SPATA31A5 interacts with STK11 (IntAct) [PMID 18687677].